Organism: Homo sapiens
Source: DisGeNET, curated associations
Class: Disease or Syndrome

Associated genes (5):
- FDFT1 (farnesyl-diphosphate farnesyltransferase 1): score 0.30; GENOMICS_ENGLAND; 1 papers
- VAMP2 (vesicle associated membrane protein 2): score 0.30; GENOMICS_ENGLAND; 1 papers
- RNF13 (ring finger protein 13): score 0.30; GENOMICS_ENGLAND; 1 papers
- PIGP (phosphatidylinositol glycan anchor biosynthesis class P): score 0.30; GENOMICS_ENGLAND; 1 papers
- TRAPPC4 (trafficking protein particle complex subunit 4): score 0.30; GENOMICS_ENGLAND; 1 papers

Disease: Visual Cortex Disorder
UMLS: C0234398
